Organism: Schizosaccharomyces pombe
Source: PomBase single-locus phenotype annotations

Genes whose perturbation gives this phenotype (1):
- sme2 (ncRNA): sme2+ (wild_type, Overexpression, microscopy) PMID:24920274; sme2-3' (partial_nucleotide_deletion, Overexpression, microscopy) PMID:24920274

Phenotype: aggregated nuclear exosome foci
A cell phenotype observed in the vegetative growth phase of the life cycle in which fewer, larger nuclear exosome foci are present than normal. Nuclear exosome foci, also called Mmi1 foci, are small structures that form within the nucleus, and contain proteins involved in degrading meiosis-specific RNAs during the mitotic cell cycle, such as Mmi1, Iss10, and Red1.
Identifier: FYPO:0007497
Synonyms: aggregated Mmi1 nuclear foci; aggregated nuclear exosome foci during vegetative growth
Parent terms: is a abnormal protein localization to nucleus during vegetative growth
